# Abnormal CSF pyruvate family amino acid concentration

Organism: Homo sapiens
Source: Human Phenotype Ontology gene annotations

Any deviation from the normal concentration of pyruvate-family amino acids in the cerebrospinal fluid.

Genes with this phenotype in their diseases (5):
- PDHA1 (pyruvate dehydrogenase E1 subunit alpha 1): Pyruvate dehydrogenase E1-alpha deficiency (ORPHA:79243, very frequent)
- LONP1 (lon peptidase 1, mitochondrial): Pyruvate dehydrogenase E1-alpha deficiency (ORPHA:79243, very frequent)
- DLAT (dihydrolipoamide S-acetyltransferase): Pyruvate dehydrogenase E2 deficiency (ORPHA:79244, very frequent)
- PDHX (pyruvate dehydrogenase complex component X): Pyruvate dehydrogenase E3-binding protein deficiency (ORPHA:255182, very frequent)
- MECP2 (methyl-CpG binding protein 2): Rett syndrome (ORPHA:778, occasional)

Further genes annotated to more specific terms (3):
COXFA4, DNM1L, PET117

Identifier: HP:0500231
Synonyms: Abnormal pyruvate-family amino acid levels in cerebrospinal fluid
Parent terms: is a Abnormal CSF amino acid concentration
Child terms with annotated genes: Abnormal CSF alanine concentration (3)
